Organism: Homo sapiens
Source: Harmonizome dataset Reactome Pathways 2024
Set type: pathway
Association: protein-pathway associations from curated pathways
Measurement: association by literature curation

Genes (18):
- ATP5F1A (ATP synthase F1 subunit alpha)
- ATP5MF (ATP synthase membrane subunit f)
- ATP5MC3 (ATP synthase membrane subunit c locus 3)
- ATP5PD (ATP synthase peripheral stalk subunit d)
- ATP5F1C (ATP synthase F1 subunit gamma)
- ATP5MJ (ATP synthase membrane subunit j)
- ATP5PB (ATP synthase peripheral stalk-membrane subunit b)
- ATP5F1D (ATP synthase F1 subunit delta)
- ATP5PF (ATP synthase peripheral stalk subunit F6)
- DMAC2L (distal membrane arm assembly component 2 like)
- ATP5F1B (ATP synthase F1 subunit beta)
- ATP5PO (ATP synthase peripheral stalk subunit OSCP)
- ATP5MG (ATP synthase membrane subunit g)
- ATP5MK (ATP synthase membrane subunit k)
- ATP5MC2 (ATP synthase membrane subunit c locus 2)
- ATP5MC1 (ATP synthase membrane subunit c locus 1)
- ATP5F1E (ATP synthase F1 subunit epsilon)
- ATP5ME (ATP synthase membrane subunit e)

Gene set: Formation of ATP by chemiosmotic coupling
Link: https://reactome.org/PathwayBrowser/#/R-HSA-163210
